# UCCUAUG

Organism: Sus scrofa
Source: miEAA, miRBase Seed family mature

microRNAs (1):
- ssc-miR-202-5p
